Organism: Mus musculus
Source: miEAA, GO Annotations indirect mature

microRNAs (14):
mmu-miR-298-5p, mmu-miR-709, mmu-miR-1199-5p, mmu-miR-1896, mmu-miR-186-5p, mmu-miR-203-3p, mmu-miR-1195, mmu-miR-3082-5p, mmu-miR-690, mmu-miR-804, mmu-miR-466l-3p, mmu-miR-665-3p, mmu-miR-3089-5p, mmu-miR-3065-5p

microRNA set: carboxylesterase activity (GO:0106435)
